regulation of resting membrane potential
Danio rerio, FishEnrichr library Phenotype GeneRIF Predicted zscore

Set type: genes predicted for the term from their co-expression with genes already linked to it

Genes (75):
lrrc39, kank2, tbx5a, cmlc1, styxl2, dtnba, pgk1, atp1a1a.1, ahr2, il6st, myo18ab, wnk1b, slc12a10.2, mustn1b, macf1a, notch1b, jam3b, tgfb3, pth4, mef2ca, gas6, gapdh, unc45b, rbm24a, heg1,
tgfb2, aqp8a.1, mylk3, epas1b, hspb7, actc2, foxo4, gna12a, gpib, nppa, zbtb4, mcamb, hspb11, itga5, fxyd3, gata5, wnt2ba, vclb, lhcgr, myo1ea, flncb, ghrb, myo18aa, atp1b1a, trpv4,
trim63a, gata4, ppp2r3a, tnnt2a, tek, gata6, nkx2-5, tbx20, nppb, rock2a, wwtr1, popdc2, vdac2, plekha7a, bmp10, rnf207b, myo1cb, msrb3, foxi3a, rhbg, cdh5, avpr1aa, kcnh6a, gcm2, dusp6
